# protein-glycine ligase activity, elongating

Organism: Gallus gallus
Source: Gene Ontology annotations
Aspect: molecular function
Evidence codes: IBA biological aspect of ancestor

Catalysis of the posttranslational transfer of one or more glycine residues to a glycine residue covalently attached to the gamma-carboxyl group of a glutamate residue on a target protein, resulting in the elongation of a polyglycine side chain.

Genes annotated directly (1):
- TTLL10 (tubulin tyrosine ligase like 10): enables, IBA

Identifier: GO:0070737
Synonyms: protein glycylase activity, elongating
Parent terms: is a protein-glycine ligase activity
